SB-202190
Homo sapiens, DSigDB

Evidence: kinase inhibitor profiling, MRC panel

Targets (4):
- DYRK1A (dual specificity tyrosine phosphorylation regulated kinase 1A): 8.0% of control activity at 2.00uM
- GSK3B (glycogen synthase kinase 3 beta): 2.0% of control activity at 2.00uM
- HIPK2 (homeodomain interacting protein kinase 2): 15.0% of control activity at 2.00uM
- MAPK15 (mitogen-activated protein kinase 15): 12.0% of control activity at 2.00uM
